# BIOCARTA_NOS1_PATHWAY

Organism: Homo sapiens
Source: MSigDB 2026.2.Hs, BioCarta pathways

Nitric Oxide Signaling Pathway. Glutamatergic-mediated nitric oxide (NO) production occurs via the N-methyl-D-aspartic acid (NMDA) postsynaptic density protein 95 (PSD95)-neuronal nitric oxide synthase (NOS1) ternary complex. The increased intracellular Ca2+ stimulates the interaction of nNOS and calmodulin (CaM) and the translocaton of nNOS from the plasma membrane to the cytoplasm. The dephosphorylation of nNOS by Calcineurin catalyzes the conversion of arginine to citrulline and nitric oxide (NO), which turns on guanylate cyclase and the various cGMP regulated signaling pathways.

Members (21):
GRIN2A, PRKAR1B, GRIN2D, GRIN2B, PPP3CA, DLG4, CALM1, CALM2, PRKAR1A, PRKACB, NOS1, PRKAR2B, PRKCA, CALM3, PPP3CC, PRKAR2A, GRIN2C, PRKACG, GRIN1, PRKCB, PPP3CB
